PBX3 (PBX homeobox 3)
Homo sapiens, LncTarD

Positively regulated targets (1):
- SNHG10 (small nucleolar RNA host gene 10): Gastric cancer, transcriptional regulation, cell proliferation(+);cell migration(+);apoptosis process(-);cell growth(+); PMID 32712782
